Organism: Homo sapiens
Source: Enrichr library PheWeb 2019
Set type: genes mapped to variants associated with a trait
Resource: http://pheweb.sph.umich.edu/

Genes (21):
- CDH13 (cadherin 13)
- DLGAP1 (DLG associated protein 1)
- FAM174B (family with sequence similarity 174 member B)
- FRMD4A (FERM domain containing 4A)
- GAD2 (glutamate decarboxylase 2)
- GRIP1 (glutamate receptor interacting protein 1)
- HBE1 (hemoglobin subunit epsilon 1)
- HBG2 (hemoglobin subunit gamma 2)
- HS6ST1 (heparan sulfate 6-O-sulfotransferase 1)
- KLB (klotho beta)
- KLHL4 (kelch like family member 4)
- NES (nestin)
- P2RY2 (purinergic receptor P2Y2)
- PLXNA2 (plexin A2)
- PSG8 (pregnancy specific beta-1-glycoprotein 8)
- SNX19 (sorting nexin 19)
- SPACA1 (sperm acrosome associated 1)
- STOX2 (storkhead box 2)
- TAMM41 (TAM41 mitochondrial translocator assembly and maintenance homolog)
- TMEM196 (transmembrane protein 196)
- TPBG (trophoblast glycoprotein)

Gene set: Neutropenia
